Organism: Homo sapiens
Source: miEAA, GO Annotations indirect mature

microRNAs (380):
hsa-miR-4496, hsa-miR-3664-5p, hsa-miR-3666, hsa-miR-4704-3p, hsa-miR-4423-5p, hsa-miR-20a-5p, hsa-miR-2115-5p, hsa-miR-4760-5p, hsa-miR-744-3p, hsa-miR-130b-5p, hsa-miR-29c-5p, hsa-miR-516b-3p, hsa-miR-3149, hsa-miR-4430, hsa-miR-6818-5p, hsa-miR-6794-3p, hsa-miR-3177-5p, hsa-miR-194-5p, hsa-miR-6870-5p, hsa-miR-300, hsa-miR-940, hsa-miR-642b-3p, hsa-miR-6086, hsa-miR-29b-3p, hsa-miR-376a-5p,
hsa-miR-4723-3p, hsa-miR-4662a-3p, hsa-miR-4307, hsa-miR-493-5p, hsa-miR-429, hsa-miR-181d-5p, hsa-miR-4691-3p, hsa-let-7a-2-3p, hsa-miR-1296-3p, hsa-miR-5190, hsa-miR-8485, hsa-miR-7111-3p, hsa-miR-139-3p, hsa-miR-4763-3p, hsa-miR-6823-3p, hsa-let-7f-1-3p, hsa-miR-10b-3p, hsa-miR-106a-3p, hsa-miR-6073, hsa-miR-1238-5p, hsa-miR-4635, hsa-let-7a-3p, hsa-miR-587, hsa-miR-4492, hsa-miR-3133,
hsa-miR-4438, hsa-miR-125a-3p, hsa-miR-20b-5p, hsa-miR-4639-3p, hsa-miR-335-5p, hsa-miR-6848-3p, hsa-miR-194-3p, hsa-miR-29c-3p, hsa-miR-483-3p, hsa-miR-30b-3p, hsa-miR-4447, hsa-miR-4784, hsa-miR-127-5p, hsa-miR-149-3p, hsa-miR-4494, hsa-miR-193b-3p, hsa-miR-1227-3p, hsa-miR-301a-3p, hsa-miR-6503-3p, hsa-miR-215-5p, hsa-miR-6876-5p, hsa-miR-6765-5p, hsa-let-7g-3p, hsa-miR-143-5p, hsa-miR-6755-5p,
hsa-miR-335-3p, hsa-miR-765, hsa-miR-3926, hsa-miR-197-3p, hsa-miR-4465, hsa-miR-377-5p, hsa-miR-1261, hsa-miR-3612, hsa-miR-1255a, hsa-miR-9-5p, hsa-miR-29a-3p, hsa-miR-519d-3p, hsa-miR-19b-3p, hsa-miR-4664-5p, hsa-miR-606, hsa-miR-1277-5p, hsa-miR-181c-5p, hsa-miR-216a-3p, hsa-miR-5572, hsa-miR-1185-2-3p, hsa-miR-342-5p, hsa-miR-548an, hsa-miR-32-5p, hsa-miR-149-5p, hsa-miR-4524b-3p,
hsa-miR-6883-5p, hsa-miR-4653-3p, hsa-miR-500b-3p, hsa-miR-542-3p, hsa-let-7b-3p, hsa-miR-15a-5p, hsa-miR-6500-3p, hsa-miR-4684-3p, hsa-miR-548at-5p, hsa-miR-526b-5p, hsa-miR-218-5p, hsa-miR-6835-3p, hsa-miR-6789-5p, hsa-miR-1185-1-3p, hsa-miR-4477a, hsa-miR-8080, hsa-miR-5698, hsa-miR-3680-5p, hsa-miR-30a-3p, hsa-miR-764, hsa-miR-1229-3p, hsa-miR-328-5p, hsa-miR-4758-5p, hsa-miR-600, hsa-miR-129-5p,
hsa-miR-4278, hsa-miR-4716-5p, hsa-miR-578, hsa-miR-548s, hsa-miR-3929, hsa-miR-7106-5p, hsa-miR-4425, hsa-miR-6819-5p, hsa-miR-4665-5p, hsa-miR-6756-5p, hsa-miR-6769b-3p, hsa-miR-7162-5p, hsa-miR-4306, hsa-miR-4463, hsa-miR-3170, hsa-miR-200b-3p, hsa-miR-4745-5p, hsa-miR-378a-5p, hsa-miR-642a-3p, hsa-miR-6728-3p, hsa-miR-3135b, hsa-miR-3689a-3p, hsa-miR-6845-3p, hsa-miR-5582-5p, hsa-miR-26a-5p,
hsa-miR-486-5p, hsa-miR-1827, hsa-miR-6511a-5p, hsa-miR-190a-3p, hsa-miR-4728-5p, hsa-miR-551b-5p, hsa-miR-17-5p, hsa-miR-181a-5p, hsa-miR-362-3p, hsa-miR-4478, hsa-miR-200c-3p, hsa-miR-4525, hsa-miR-204-3p, hsa-miR-4536-5p, hsa-miR-6779-5p, hsa-miR-23b-3p, hsa-miR-92a-2-5p, hsa-miR-215-3p, hsa-miR-4666a-3p, hsa-miR-516a-3p, hsa-miR-126-5p, hsa-miR-873-3p, hsa-miR-302c-5p, hsa-let-7e-5p, hsa-miR-4481,
hsa-miR-4719, hsa-miR-4472, hsa-miR-6514-5p, hsa-miR-140-5p, hsa-miR-4446-3p, hsa-miR-6885-5p, hsa-miR-21-5p, hsa-miR-455-3p, hsa-miR-762, hsa-miR-3154, hsa-miR-6841-5p, hsa-miR-4756-3p, hsa-miR-603, hsa-miR-6787-3p, hsa-miR-3689b-3p, hsa-miR-4498, hsa-miR-3681-3p, hsa-miR-27a-3p, hsa-miR-488-3p, hsa-miR-130b-3p, hsa-miR-7109-5p, hsa-miR-6816-3p, hsa-miR-142-3p, hsa-miR-6894-5p, hsa-miR-766-3p,
hsa-miR-6501-5p, hsa-miR-6737-5p, hsa-miR-1182, hsa-miR-4433b-3p, hsa-miR-7151-3p, hsa-miR-185-5p, hsa-miR-3147, hsa-miR-605-3p, hsa-miR-6766-5p, hsa-miR-3689c, hsa-miR-150-5p, hsa-miR-6855-5p, hsa-miR-92a-3p, hsa-miR-6843-3p, hsa-miR-320a-3p, hsa-miR-93-5p, hsa-miR-4795-3p, hsa-miR-186-5p, hsa-miR-3613-3p, hsa-miR-6785-5p, hsa-miR-4723-5p, hsa-miR-4770, hsa-miR-3934-5p, hsa-miR-595, hsa-miR-454-3p,
hsa-miR-7154-3p, hsa-miR-543, hsa-miR-4789-5p, hsa-miR-30c-5p, hsa-miR-6887-5p, hsa-miR-4721, hsa-miR-498-5p, hsa-miR-561-5p, hsa-miR-330-3p, hsa-miR-5011-5p, hsa-miR-6812-5p, hsa-miR-513a-5p, hsa-miR-6504-3p, hsa-miR-3179, hsa-miR-7111-5p, hsa-miR-574-5p, hsa-miR-615-3p, hsa-miR-6801-5p, hsa-miR-4252, hsa-miR-155-5p, hsa-miR-6885-3p, hsa-miR-4264, hsa-miR-26b-5p, hsa-miR-372-5p, hsa-miR-616-5p,
hsa-miR-122-5p, hsa-miR-4651, hsa-miR-106b-5p, hsa-miR-4428, hsa-miR-1207-5p, hsa-miR-381-3p, hsa-miR-1275, hsa-miR-562, hsa-miR-5587-5p, hsa-miR-6088, hsa-miR-374b-5p, hsa-miR-1243, hsa-miR-650, hsa-miR-3922-3p, hsa-miR-3197, hsa-miR-632, hsa-miR-3065-3p, hsa-miR-98-3p, hsa-miR-3157-5p, hsa-miR-608, hsa-miR-485-5p, hsa-miR-4424, hsa-miR-4295, hsa-miR-146a-5p, hsa-miR-511-5p,
hsa-miR-371b-5p, hsa-miR-3977, hsa-miR-6499-3p, hsa-miR-574-3p, hsa-miR-143-3p, hsa-miR-8061, hsa-miR-885-5p, hsa-miR-1305, hsa-miR-496, hsa-miR-374a-5p, hsa-miR-504-3p, hsa-miR-383-3p, hsa-miR-4642, hsa-miR-4280, hsa-miR-6504-5p, hsa-miR-3150b-3p, hsa-miR-6879-3p, hsa-miR-34b-3p, hsa-miR-3176, hsa-miR-6835-5p, hsa-miR-4476, hsa-miR-637, hsa-miR-2114-3p, hsa-miR-6847-5p, hsa-miR-3143,
hsa-miR-6893-5p, hsa-miR-6824-5p, hsa-miR-4797-5p, hsa-miR-125b-2-3p, hsa-miR-1972, hsa-miR-329-3p, hsa-miR-5001-5p, hsa-miR-1273h-5p, hsa-miR-5010-5p, hsa-miR-370-5p, hsa-miR-181b-5p, hsa-miR-4743-5p, hsa-miR-3183, hsa-miR-6747-5p, hsa-miR-6782-5p, hsa-miR-365a-3p, hsa-miR-346, hsa-miR-524-5p, hsa-miR-4797-3p, hsa-miR-301b-3p, hsa-miR-625-5p, hsa-miR-3192-5p, hsa-miR-1245a, hsa-miR-4717-5p, hsa-let-7c-3p,
hsa-miR-6516-5p, hsa-miR-3663-5p, hsa-miR-3074-3p, hsa-miR-7851-3p, hsa-miR-130a-3p, hsa-miR-2467-3p, hsa-miR-1236-5p, hsa-miR-4524a-3p, hsa-miR-7847-3p, hsa-miR-548c-3p, hsa-miR-3202, hsa-miR-4537, hsa-miR-3617-3p, hsa-miR-6825-5p, hsa-miR-5693, hsa-miR-1297, hsa-miR-101-5p, hsa-miR-183-5p, hsa-miR-6891-5p, hsa-miR-373-5p, hsa-miR-3190-5p, hsa-miR-1255b-5p, hsa-miR-361-5p, hsa-miR-371a-5p, hsa-miR-6773-3p,
hsa-miR-548az-5p, hsa-let-7b-5p, hsa-miR-555, hsa-miR-6795-5p, hsa-miR-27b-3p, hsa-miR-4652-5p, hsa-miR-3652, hsa-let-7f-2-3p, hsa-miR-25-3p, hsa-miR-6867-5p, hsa-miR-548t-5p, hsa-miR-6830-5p, hsa-miR-1910-3p, hsa-miR-192-5p, hsa-miR-6808-5p, hsa-miR-520d-5p, hsa-miR-182-5p, hsa-miR-3941, hsa-miR-128-3p, hsa-miR-124-3p, hsa-miR-4257, hsa-miR-6780a-5p, hsa-miR-6131, hsa-miR-6889-3p, hsa-miR-6736-3p,
hsa-miR-3173-3p, hsa-miR-6830-3p, hsa-miR-3064-5p, hsa-miR-766-5p, hsa-miR-3614-5p

microRNA set: histone H4 acetyltransferase activity (GO:0010485)
